brachydactyly type A2
Drosophila melanogaster, Alliance of Genome Resources disease annotations

A brachydactyly characterized by autosomal dominant inheritance of malformations of the middle phalanx of the index finger and anomalies of the second toe that has material basis in heterozygous mutation in the BMPR1B gene on chromosome 4q or in the GDF5 gene on chromosome 20q11 or heterozygous duplication in a regulatory element of BMP2 on chromosome 20p12.

Identifier: DOID:0110965
Synonyms: BDA2; brachymesophalangy 2; brachymesophalangy II; Mohr-Wriedt type brachydactyly
Parent terms: is a brachydactyly; is a autosomal dominant disease
Evidence codes: IEA electronic annotation

Associated genes (3):
- Cdk7 (Cyclin-dependent kinase 7): implicated via orthology, IEA based on KIN28 (Sce)
- tkv (thickveins): implicated via orthology, IEA based on BMPR1B (Hsa)
- dpp (decapentaplegic): implicated via orthology, IEA based on BMP2 (Hsa)
